GO term: positive regulation of integrin activation by cell surface receptor linked signal transduction
Species: Rattus norvegicus
Database: Gene Ontology annotations
Description: Any process that activates or increases the frequency, rate, or extent of integrin activation by cell surface receptor linked signal transduction. This can occur by increased affinity of an integrin for its extracellular ligands.
Identifier: GO:0033626
Synonyms: cell surface receptor linked signal transduction leading to integrin activation; cell surface receptor linked signal transduction leading to integrin complex activation
Parent terms: is a cell surface receptor signaling pathway; is a positive regulation of integrin activation
Aspect: biological process
Evidence codes: IDA direct assay; ISO sequence orthology

Genes annotated directly (2):
- P2ry12 (purinergic receptor P2Y12): involved in, IDA (part of cellular response to ATP; occurs in microglial cell; has input Itgb1) PMID:20091784
- Cdh17 (cadherin 17): involved in, ISO
